EP300-AS1
Homo sapiens, Enrichr library lncHUB lncRNA Co-Expression

Set type: genes whose expression correlates most with the named gene across public RNA-seq samples
Resource: https://amp.pharm.mssm.edu/lnchub/

Genes (100):
SPDYE2B, NKTR, DEPDC5, BIN2, ANKAR, ZNF808, HACD4, NCKAP1L, SPDYE5, SPATA1, RGS18, S100Z, TEC, NFE2, LRRC37A2, ZNF207, SPDYE9, GAB3, WDFY2, ARL17A, C11orf21, SPDYE2, MIS18BP1, INO80D, ATP8B4,
MYO1F, CCDC200, TEX52, SPDYE16, SPDYE1, CNTRL, RASGRP4, ITGA4, DENND3, GCNT7, TNRC6B, EBLN2, DNAH1, TMPPE, ADGRE2, EVI2B, ABHD18, SPDYE6, AGO4, ARL17B, RSKR, FLT3, PRAM1, ATG16L2, ANKRD44,
PLCB2, NAIP, CD33, NUTM2G, RC3H1, SPDYE8, AGTPBP1, ATXN7L1, SPDYE21, NPIPB9, BTBD18, USP15, HELB, ARRDC5, IL17RA, ZNF852, SPN, DOCK8, CSF3R, RREB1, CLEC12A, TSSK4, GAPT, PARVG, ZNF169,
LRRC37A, OCLM, APAF1, MACROH2A1, NPIPB8, MNDA, TMEM71, IRAK3, CCDC18, C11orf65, PEAK3, MPHOSPH9, NPIPB5, FAM186B, SIRPB2, CLEC12B, CEP152, CRLF3, TET2, ATAD5, RNF125, PIK3CG, CCNL1, ZMYM6, DOCK2
